Organism: Canis lupus familiaris
Source: Gene Ontology annotations
Aspect: molecular function
Evidence codes: IEA electronic annotation

Genes annotated directly (1):
- TECR (trans-2,3-enoyl-CoA reductase): enables, IEA

GO term: very-long-chain enoyl-CoA reductase activity
Catalysis of the reaction: a very-long-chain 2,3-saturated fatty acyl-CoA + NADP+ = a very-long-chain (2E)-enoyl-CoA + H+ + NADPH. This reaction is the fourth (reduction) step of the four-step fatty acid elongation cycle in the endoplasmic reticulum that extends fatty acids of C-16 or longer with an additional 2-C unit.
Identifier: GO:0102758
Parent terms: is a oxidoreductase activity, acting on the CH-CH group of donors, NAD or NADP as acceptor
